Organism: Homo sapiens
Source: Gene Ontology annotations
Aspect: biological process
Evidence codes: IBA biological aspect of ancestor; IDA direct assay; IEA electronic annotation; IMP mutant phenotype

Genes annotated directly (7):
- BBLN (bublin coiled coil protein): involved in, IMP PMID:33857431
- EPPK1 (epiplakin 1): involved in, IBA
- KRT14 (keratin 14): involved in, IMP PMID:11724817
- KRT17 (keratin 17): involved in, IEA
- NEFH (neurofilament heavy chain): involved in, IBA; IEA
- PKP1 (plakophilin 1): involved in, IDA PMID:10852826
- PKP2 (plakophilin 2): involved in, IMP PMID:18474624; IBA

Further genes annotated to more specific terms (2):
NEFL, NEFM

GO term: intermediate filament bundle assembly
The formation of the bundles of intermediate filaments. Intermediate filament-associated proteins (IFAPs) cross-link intermediate filaments with one another, forming a bundle or a network, and with other cell structures, including the plasma membrane. The organization of intermediate filaments and their supportive function in various cells types depends in large part on their linkage to other cell structures via IFAPs.
Identifier: GO:0045110
Parent terms: is a cellular component assembly; is a intermediate filament organization
Child terms with annotated genes: neurofilament bundle assembly (3)
